Organism: Caenorhabditis elegans
Source: Gene Ontology annotations
Aspect: molecular function
Evidence codes: IEA electronic annotation; ISS sequence or structural similarity

Genes annotated directly (1):
- algn-12: enables, IEA; ISS

GO term: dol-P-Man:Man(7)GlcNAc(2)-PP-Dol alpha-1,6-mannosyltransferase activity
Catalysis of the reaction: an alpha-D-Man-(1->2)-alpha-D-Man-(1->2)-alpha-D-Man-(1->3)-[alpha-D-Man-(1->2)-alpha-D-Man-(1->3)-alpha-D-Man-(1->6)]-beta-D-Man-(1->4)-beta-D-GlcNAc-(1->4)-alpha-D-GlcNAc-diphospho-di-trans,poly-cis-dolichol + a di-trans,poly-cis-dolichyl beta-D-mannosyl phosphate = an alpha-D-Man-(1->2)-alpha-D-Man-(1->2)-alpha-D-Man-(1->3)-[alpha-D-Man-(1->2)-alpha-D-Man-(1->3)-[alpha-D-Man-(1->6)]-alpha-D-Man-(1->6)]-beta-D-Man-(1->4)-beta-D-GlcNAc-(1->4)-alpha-D-GlcNAc-diphospho-di-trans,poly-cis-dolichol + a di-trans,poly-cis-dolichyl phosphate + H+.
Identifier: GO:0052917
Synonyms: dolichyl-P-mannose:Man(7)GlcNAc(2)-PP-dolichyl mannosyltransferase activity; dolichyl-pyrophosphate Man7GlcNAc2 alpha-1,6-mannosyltransferase activity
Parent terms: is a alpha-1,6-mannosyltransferase activity; is a GlcNAc(2)-PP-Dol mannosyltransferase activity
